autosomal recessive nonsyndromic deafness 18A
Drosophila melanogaster, Alliance of Genome Resources disease annotations

An autosomal recessive nonsyndromic deafness that is characterized by prelingual onset with severe to profound, stable hearing loss and has material basis in mutation in the USH1C gene on chromosome 11p15.

Identifier: DOID:0110473
Synonyms: autosomal recessive deafness 18A; AUTOSOMAL RECESSIVE NONSYNDROMIC HEARING LOSS 18A; DFNB18A
Parent terms: is a autosomal recessive nonsyndromic deafness; is a Autosomal Recessive Nonsyndromic Deafness 18
Evidence codes: IEA electronic annotation

Associated genes (1):
- CG5921 (uncharacterized protein): implicated via orthology, IEA based on USH1C (Hsa), Ush1c (Mmu)
